microRNA set: N-acetylgalactosaminyl-proteoglycan 3-beta-glucuronosyltransferase activity (GO:0050510)
Species: Mus musculus
Database: miEAA, GO Annotations indirect mature

microRNAs (4):
- mmu-miR-297a-5p
- mmu-miR-362-5p
- mmu-miR-466m-3p
- mmu-miR-466o-3p
